Disease: type II complement component 8 deficiency
Species: Mus musculus
Database: Alliance of Genome Resources disease annotations
Description: A complement deficiency that is characterized by deficiency of the beta subunit of complement protein 8, which causes increased susceptibility to recurrent bacterial infections, especially to Neisseria meningitidis, and has material basis in autosomal recessive inheritance of mutation in the C8B gene, which produces the beta subunit of complement component 8 important in forming membrane attack complexes.
Identifier: DOID:0060302
Synonyms: C8B deficiency; C8 BETA DEFICIENCY; C8B-RELATED CONDITION; C8D2; C8 deficiency type II; complement component 8B deficiency
Parent terms: is a hypersensitivity reaction type III disease; is a complement deficiency
Evidence codes: IEA electronic annotation

Associated genes (1):
- C8b (complement component 8, beta polypeptide): implicated via orthology, IEA based on C8B (Hsa)
